Organism: Candida albicans SC5314
Source: Gene Ontology annotations
Aspect: molecular function
Evidence codes: IBA biological aspect of ancestor

Genes annotated directly (1):
- CAALFM_C102020WA: enables, IBA

GO term: 5-formyltetrahydrofolate cyclo-ligase activity
Catalysis of the reaction: 5-formyltetrahydrofolate + ATP = 5,10-methenyltetrahydrofolate + ADP + H+ + phosphate.
Identifier: GO:0030272
Parent terms: is a cyclo-ligase activity
